Organism: Homo sapiens
Source: miEAA, miRTarBase mature

microRNAs (2):
- hsa-miR-25-3p
- hsa-miR-335-5p

microRNA set: DKK4
